GO term: urea channel activity
Species: Homo sapiens
Database: Gene Ontology annotations
Description: Enables the energy-independent facilitated diffusion of urea through a transmembrane aqueous pore or channel.
Identifier: GO:0015265
Parent terms: is a urea transmembrane transporter activity; is a channel activity
Aspect: molecular function
Evidence codes: IDA direct assay; IEA electronic annotation; ISS sequence or structural similarity

Genes annotated directly (3):
- SLC14A1 (solute carrier family 14 member 1 (Kidd blood group)): enables, IDA PMID:19865084
- AQP8 (aquaporin 8): enables, ISS
- AQP9 (aquaporin 9): enables, IDA PMID:10564231; IDA PMID:9514918; IEA
